Organism: Mus musculus
Source: miEAA, GO Annotations indirect mature

microRNAs (8):
mmu-miR-124-3p, mmu-miR-133a-3p, mmu-miR-149-5p, mmu-miR-1a-3p, mmu-miR-301b-3p, mmu-miR-330-5p, mmu-miR-340-5p, mmu-miR-34c-5p

microRNA set: storage vacuole (GO:0000322)
